# cation-transporting ATPase complex

Organism: Macaca mulatta
Source: Gene Ontology annotations
Aspect: cellular component
Evidence codes: IEA electronic annotation

Protein complex that carries out the reaction: ATP + H2O + cation(out) = ADP + phosphate + cation(in).

Genes annotated directly: part of, IEA (5):
- SLC9A3 (solute carrier family 9 member A3)
- TESC (tescalcin)
- CHP2 (calcineurin like EF-hand protein 2)
- SLC9A1 (solute carrier family 9 member A1)
- CHP1 (calcineurin like EF-hand protein 1)

Further genes annotated to more specific terms (44):
- ATP1A1 (ATPase Na+/K+ transporting subunit alpha 1)
- ATP1A2 (ATPase Na+/K+ transporting subunit alpha 2)
- ATP1A3 (ATPase Na+/K+ transporting subunit alpha 3)
- ATP1A4 (ATPase Na+/K+ transporting subunit alpha 4)
- ATP1B1 (ATPase Na+/K+ transporting subunit beta 1)
- ATP1B2 (ATPase Na+/K+ transporting subunit beta 2)
- ATP1B3 (ATPase Na+/K+ transporting subunit beta 3)
- ATP1B4 (ATPase Na+/K+ transporting family member beta 4)
- ATP4B (ATPase H+/K+ transporting subunit beta)
- ATP6AP1 (ATPase H+ transporting accessory protein 1)
- ATP6AP2 (ATPase H+ transporting accessory protein 2)
- ATP6V0A1 (ATPase H+ transporting V0 subunit a1)
- ATP6V0A2 (ATPase H+ transporting V0 subunit a2)
- ATP6V0A4 (ATPase H+ transporting V0 subunit a4)
- ATP6V0B (ATPase H+ transporting V0 subunit b)
- ATP6V0C (ATPase H+ transporting V0 subunit c)
- ATP6V0D1 (ATPase H+ transporting V0 subunit d1)
- ATP6V0D2 (ATPase H+ transporting V0 subunit d2)
- ATP6V0E1 (ATPase H+ transporting V0 subunit e1)
- ATP6V0E2 (ATPase H+ transporting V0 subunit e2)
- ATP6V1A (ATPase H+ transporting V1 subunit A)
- ATP6V1B1 (ATPase H+ transporting V1 subunit B1)
- ATP6V1B2 (ATPase H+ transporting V1 subunit B2)
- ATP6V1C1 (ATPase H+ transporting V1 subunit C1)
- ATP6V1C2 (ATPase H+ transporting V1 subunit C2)
- ATP6V1D (ATPase H+ transporting V1 subunit D)
- ATP6V1E1 (ATPase H+ transporting V1 subunit E1)
- ATP6V1E2 (ATPase H+ transporting V1 subunit E2)
- ATP6V1F (ATPase H+ transporting V1 subunit F)
- ATP6V1G1 (ATPase H+ transporting V1 subunit G1)
- ATP6V1G2 (ATPase H+ transporting V1 subunit G2)
- ATP6V1G3 (ATPase H+ transporting V1 subunit G3)
- ATP6V1H (ATPase H+ transporting V1 subunit H)
- DPH2 (diphthamide biosynthesis 2)
- F7E5P0
- FXYD4 (FXYD domain containing ion transport regulator 4)
- LOC107000847 (V-type proton ATPase subunit F)
- LOC114669790
- LOC114677611 (V-type proton ATPase 16 kDa proteolipid subunit c pseudogene)
- LOC712644
- SPAAR (small regulatory polypeptide of amino acid response)
- TCIRG1 (T cell immune regulator 1, ATPase H+ transporting V0 subunit a3)
- VMA12 (vacuolar ATPase assembly factor VMA12)
- VMA22 (vacuolar ATPase assembly factor VMA22)

Identifier: GO:0090533
Parent terms: is a ATPase dependent transmembrane transport complex
Child terms with annotated genes: sodium:potassium-exchanging ATPase complex (10); proton-transporting V-type ATPase complex (34)
